M.vlpa
Caenorhabditis elegans, WormBase anatomy annotations

post-embryonic cell of pedigree M.vlpa

Identifier: WBbt:0007183
Parent terms: is a post-embryonic cell

Genes expressed here (5):
- fozi-1 (Formin-homology and zinc finger domains protein 1): WBPaper00028855
- hlh-8 (Twist-related protein): WBPaper00003174
- lin-12 (lin-12/Notch intracellular domain): WBPaper00002277
- sem-2 (Transcription factor sem-2): WBPaper00038130
- unc-130 (Forkhead box protein unc-130): WBPaper00053366
